# REACTOME_ENDOSOMAL_VACUOLAR_PATHWAY

Organism: Mus musculus
Source: MSigDB 2026.2.Mm, Reactome pathways

Endosomal/Vacuolar pathway

Members (17):
- B2m (beta-2 microglobulin)
- H2-M1 (histocompatibility 2, M region locus 1)
- H2-M10.1 (histocompatibility 2, M region locus 10.1)
- H2-M10.2 (histocompatibility 2, M region locus 10.2)
- H2-M10.3 (histocompatibility 2, M region locus 10.3)
- H2-M10.4 (histocompatibility 2, M region locus 10.4)
- H2-M10.5 (histocompatibility 2, M region locus 10.5)
- H2-M10.6 (histocompatibility 2, M region locus 10.6)
- H2-M11 (histocompatibility 2, M region locus 11)
- H2-M2 (histocompatibility 2, M region locus 2)
- H2-M3 (histocompatibility 2, M region locus 3)
- H2-M5 (histocompatibility 2, M region locus 5)
- H2-M9 (histocompatibility 2, M region locus 9)
- H2-Q10 (histocompatibility 2, Q region locus 10)
- H2-Q7 (histocompatibility 2, Q region locus 7)
- H2-T22 (histocompatibility 2, T region locus 22)
- Lnpep (leucyl/cystinyl aminopeptidase)

Exact source: R-MMU-1236977
